Organism: Caenorhabditis elegans
Source: WormEnrichr library Phenotypes WormBase 2018
Set type: genes associated with a phenotype

Genes (20):
ceh-51, emb-4, epi-1, fhod-1, hlh-1, lam-1, lam-2, lam-3, nhr-40, pal-1, skn-1, spn-4, tads-1, unc-111, unc-113, unc-114, unc-15, unc-45, unc-54, unc-60

Gene set: body wall muscle development variant WBPhenotype:0000861
